UV resistance: normal
Candida albicans SC5314, Candida Genome Database phenotype annotations

The level of resistance to ultraviolet radiation.

Genes whose perturbation gives this phenotype (1):
- RFX2 (Rfx2p): null, heterozygous diploid, classical genetics, heterozygous null mutant and reintegrant strains PMID:19252121
